Organism: Homo sapiens
Source: Harmonizome dataset PFOCR Pathway Figure Associations 2024
Set type: pathway
Association: protein-pathway associations extracted from figures in published literature
Measurement: association by literature curation

Genes (7):
- CDH1 (cadherin 1)
- CDH2 (cadherin 2)
- SMAD2 (SMAD family member 2)
- SMAD3 (SMAD family member 3)
- SMAD4 (SMAD family member 4)
- SMAD7 (SMAD family member 7)
- SP1 (Sp1 transcription factor)

Set: PMC3110643__F7
Cartoon representing CsA-mediated activation of TGF B1-dependent signaling leading to epithelial-mesenchymal transition in epidermoid carcinoma cells (Pathway Figure Optical Character Recognition, )
Study: PMC3110643
Link: https://pfocr.wikipathways.org/figures/PMC3110643__F7.html
